# ACA codon-amino acid adaptor activity

Organism: Nakaseomyces glabratus CBS 138
Source: Gene Ontology annotations
Aspect: molecular function
Evidence codes: ISM sequence model; ISO sequence orthology

A triplet codon-amino acid adaptor activity that recognizes an ACA codon.

Genes annotated directly (4):
- tT(UGU)1 (tRNA-Thr): enables, ISM PMID:9023104
- tT(UGU)2 (tRNA-Thr): enables, ISM PMID:9023104
- tT(UGU)3 (tRNA-Thr): enables, ISM PMID:9023104
- tT(UGU)4mt: enables, ISM PMID:9023104; ISO PMID:12527359

Identifier: GO:0033439
Parent terms: is a triplet codon-amino acid adaptor activity
